GO term: endoplasmic reticulum inheritance
Species: Saccharomyces cerevisiae S288C
Database: Gene Ontology annotations
Description: The partitioning of endoplasmic reticulum between daughter cells at cell division.
Identifier: GO:0048309
Synonyms: ER inheritance
Parent terms: is a endoplasmic reticulum organization; is a organelle inheritance
Aspect: biological process
Evidence codes: IDA direct assay; IEA electronic annotation; IGI genetic interaction; IMP mutant phenotype

Genes annotated directly (13):
- ICE2 (Ice2p): involved in, IMP PMID:15585575; IMP PMID:17984322
- RTN1 (Rtn1p): involved in, IGI with RTN2, YOP1 PMID:27117666
- SCS2 (phosphatidylinositol-binding protein SCS2): involved in, IGI with ICE2 PMID:17984322; IMP PMID:17984322
- SWA2 (auxilin-like protein SWA2): involved in, IMP PMID:11553703
- YPT11 (Rab family GTPase YPT11): involved in, IMP PMID:16980630; IDA PMID:23427260; IMP PMID:23427260
- SEC8 (exocyst subunit SEC8): involved in, IMP PMID:15596717
- SEC3 (GTP-Rho binding exocyst subunit SEC3): involved in, IMP PMID:12960429; IGI with SEC4 PMID:15583030; IGI with SEC1 PMID:15583030; IMP PMID:15583030
- SHE3 (She3p): involved in, IMP PMID:14691136; IEA
- RTN2 (Rtn2p): involved in, IGI with RTN1, YOP1 PMID:27117666
- MYO4 (myosin 4): involved in, IMP PMID:14691136; IMP PMID:16890529
- SEC5 (exocyst subunit SEC5): involved in, IMP PMID:15583030
- SEY1 (dynamin-like GTPase SEY1): involved in, IGI with YOP1 PMID:19665976
- YOP1 (Yop1p): involved in, IGI with SEY1 PMID:19665976; IGI with RTN2, RTN1 PMID:27117666
